RP4-714D9.5
Homo sapiens, miEAA, NPInter precursor

microRNAs (3):
hsa-mir-206 hsa-mir-32 hsa-mir-448
